negative regulation of muscle tissue development
Mus musculus, Gene Ontology annotations

Any process that stops, prevents or reduces the frequency, rate or extent of muscle tissue development.

Identifier: GO:1901862
Synonyms: down regulation of muscle tissue development; down-regulation of muscle tissue development; downregulation of muscle tissue development
Parent terms: is a negative regulation of developmental process; is a regulation of muscle tissue development
Regulates: negatively regulates muscle tissue development
Child terms with annotated genes: negative regulation of striated muscle tissue development (18)
Aspect: biological process
Evidence codes: IMP mutant phenotype

Genes annotated directly (1):
- Igfbp5 (insulin-like growth factor binding protein 5): involved in, IMP PMID:15010534

Further genes annotated to more specific terms (18):
Bdnf, Bmp4, Fgf3, Fgf8, Hdac5, Hdac7, Hdac9, Lef1, Luc7l, Nras, Sirt2, Sox15, Tgfb1, Tsc22d3, Twist1, Usp19, Usp2, Ybx3
